# RBL1 (RB transcriptional corepressor like 1)

Organism: Homo sapiens
Source: TFLink, small-scale evidence

Targets (5):
- BRCA1 (BRCA1 DNA repair associated): inferred by curator [TRRUST]; PMID 29087512, 17106239
- CCNA2 (cyclin A2): inferred by curator [TRRUST]; PMID 29087512, 8642699
- H2AC4;H2AC8: inferred by curator [TRRUST]; PMID 8628255, 29087512
- MYC (MYC proto-oncogene, bHLH transcription factor): inferred by curator [TRRUST]; PMID 17132729, 29087512, 9797456
- TFDP1 (transcription factor Dp-1): inferred by curator [TRRUST]; PMID 29087512, 8223441
